Disease: ARRHYTHMOGENIC RIGHT VENTRICULAR DYSPLASIA, FAMILIAL, 2
Species: Homo sapiens
Database: DisGeNET, curated associations
UMLS: C1832931
Class: Disease or Syndrome

Associated genes (5):
- RYR2 (ryanodine receptor 2): score 0.91; CTD, GENOMICS_ENGLAND, UNIPROT; 6 papers
- LMNA (lamin A/C): score 0.30; ORPHANET; 2 papers
- TTN (titin): score 0.30; ORPHANET; 1 papers
- LDB3 (LIM domain binding 3): score 0.30; ORPHANET; 1 papers
- CTNNA3 (catenin alpha 3): score 0.30; ORPHANET; 1 papers
